Gene list: NRF1_ENCODE
Species: Homo sapiens
Database: Enrichr library ENCODE and ChEA Consensus TFs from ChIP-X
Set type: target genes near binding peaks of a transcription factor in ChIP experiments

Genes (1882):
AAMDC, AATF, ABCA17P, ABCA3, ABCB10, ABCC10, ABCD3, ABCF3, ABHD10, ABHD18, ABHD5, ABI1, ABLIM2, ACAD9, ACAP3, ACD, ACIN1, ACOT13, ACP1, ACTN4, ACTR1A, ACTR8, ADAM10, ADAMTS6, ADCK5,
ADGRF3, ADI1, ADIPOR2, AEBP2, AFG2B, AFTPH, AGFG2, AGPAT1, AGPAT5, AHCTF1, AIDA, AIFM1, AIP, AIRIM, AKAP1, AKAP17A, AKAP8, AKIP1, AKIRIN2, AKT1S1, AKT2, AKTIP, ALAS1, ALDH16A1, ALG8,
ALKBH5, ALYREF, AMACR, AMZ2, AMZ2P1, ANAPC11, ANAPC13, ANAPC16, ANAPC2, ANAPC7, ANGEL2, ANKRA2, ANKRD13D, ANKRD24, ANKRD26, ANKRD37, ANLN, AOPEP, AP1G2, AP1M1, AP1S1, AP2A1, AP2M1, AP3B1, AP4S1,
APBA3, APC, APLF, APRT, ARAF, ARF1, ARF4, ARFGAP3, ARHGDIA, ARHGEF18, ARID4B, ARL1, ARL16, ARL2BP, ARL3, ARMC2, ARMC5, ARMC6, ARMC7, ARMC8, ARPC1A, ARPC2, ARPC5, ARRB2, ARRDC1-AS1,
ARRDC3, ARSK, ASB7, ASB8, ASCC1, ASH1L, ASNSD1, ASXL2, ATAD1, ATAD3A, ATF5, ATF6B, ATG2A, ATG3, ATG5, ATG7, ATM, ATP5MC2, ATP5ME, ATP5MJ, ATP5PO, ATP6V0D1, ATP6V1A, ATP6V1C1, ATP6V1D,
ATP6V1F, ATP6V1G1, ATPSCKMT, ATXN2L, ATXN7L3B, AUH, AURKA, AVEN, AXDND1, B3GALNT2, B3GALT6, B9D1, B9D2, BAG1, BAG4, BANP, BBOF1, BBS2, BBS9, BCCIP, BCKDHA, BCKDHB, BCL10, BCL2L12, BIRC6,
BLOC1S2, BLOC1S4, BLOC1S5, BLOC1S5-TXNDC5, BNIP3, BORCS7, BORCS7-ASMT, BORCS8, BORCS8-MEF2B, BPHL, BPNT1, BRD10, BRK1, BRME1, BROX, BSG, BSN, BSN-DT, BTBD7, BTF3, BTRC, BYSL, C10orf88, C11orf71, C14orf119,
C15orf40, C15orf61, C18orf54, C19orf47, C1GALT1C1, C1orf35, C1orf50, C1orf53, C1orf74, C21orf58, C22orf23, C2CD3, C2orf15, C2orf69, C4orf46, C5orf24, C8G, C8orf44, C8orf44-SGK3, C9orf163, CA5BP1, CACFD1, CACUL1, CACYBP, CAMSAP1,
CANT1, CAPNS1, CAPZA2, CARNMT1, CASK, CASP2, CATSPERD, CBFB, CBLL1, CBR4, CBX1, CBX5, CBY1, CC2D1A, CC2D1B, CC2D2B, CCDC102B, CCDC12, CCDC127, CCDC150, CCDC167, CCDC171, CCDC18, CCDC61, CCDC86,
CCDC87, CCDC90B, CCDC92, CCDC93, CCDC97, CCNB1, CCNE2, CCNG2, CCNI, CCNQ, CCNT2, CCS, CCSER2, CCT3, CCT5, CCT8, CD320, CD59, CDC34, CDC42, CDC42EP4, CDC5L, CDC6, CDC7, CDCA2,
CDCA3, CDCA8, CDK16, CDK19, CDK2AP2, CDKAL1, CDKL3, CDKN2D, CDNF, CDPF1, CDS2, CDT1, CDV3, CENPI, CENPN, CENPO, CENPS, CENPS-CORT, CENPU, CEP104, CEP120, CEP170, CEP19, CEP20, CEP250,
CEP295, CEP57L1, CEP63, CEP85, CFAP119, CFAP184, CFAP206, CFAP36, CFAP410, CFAP418, CFDP1, CFL1P1, CHAC2, CHCHD4, CHMP2B, CHMP3, CHMP5, CHORDC1, CHTOP, CIAO3, CIPC, CIRBP, CIRBP-AS1, CISD1, CIZ1,
CKLF, CKLF-CMTM1, CKS1B, CKS2, CLASP1, CLCN2, CLCN5, CLIC4, CLN5, CLN8, CLOCK, CLP1, CLPTM1L, CMC1, CMC2, CMTR2, CNIH1, CNOT1, CNOT11, CNOT4, CNOT9, CNPPD1, CNPY4, CNST, CNTROB,
COA4, COG2, COG6, COMMD8, COP1, COPG1, COPS5, COQ10B, COQ2, COQ3, COQ8A, COX15, COX17, COX18, COX6A1, COX6C, COX7A2L, CPLANE2, CPNE1, CPSF1, CPTP, CRAT, CREM, CRIPT, CRK,
CRKL, CRTC1, CSAD, CSDE1, CSE1L, CSNK1A1, CSTF1, CTBP1, CTBP1-DT, CTU1, CUTC, CXorf38, CYB561D2, CYB5R4, CYCS, CYRIB, CYSRT1, CYTH1, CYTH2, DAAM1, DACT3, DAD1, DAGLB, DAP3, DAZAP1,
DBIL5P, DCAF12, DCAF6, DCAF8, DCPH1, DCTN4, DCTN5, DDIT3, DDRGK1, DDX10, DDX11, DDX11L2, DDX12P, DDX25, DDX27, DDX39B, DDX41, DDX56, DEDD2, DENND2B, DENND5A, DESI1, DFFB, DHDDS, DHRS7B,
DHX34, DHX8, DHX9, DIDO1, DIP2A, DIPK2A, DISP2, DKC1, DLD, DLEU1, DMXL2, DNA2, DNAAF1, DNAI4, DNAJA3, DNAJB12, DNAJB9, DNAJC13, DNAJC17, DNAJC25, DNAJC25-GNG10, DNAJC28, DNAJC3, DNAJC5, DNM1,
DNMT1, DOHH, DOLPP1, DOP1A, DORIP1, DPF2, DPH6, DPY30, DSN1, DTL, DTNBP1, DUS3L, DUSP11, DUSP18, DYNC2I1, DYNLL1, DYNLRB1, DYNLRB2, DYNLT2B, E2F6, ECSIT, EDEM2, EDRF1, EED, EEF1AKMT1,
EEF1D, EEF1G, EEF2, EFCAB11, EGLN2, EHD1, EHMT1, EID2, EID2B, EIF1, EIF1AX, EIF2AK1, EIF2D, EIF2S1, EIF2S2, EIF3E, EIF3K, EIF3L, EIF4B, EIF4E, EIF4E2, EIF5A, EIF5B, EIPR1, ELMOD3,
ELOF1, ELP2, ELP6, EMC6, EML4, EMSY, ENDOG, ENDOV, ENKUR, ENO1, ENO1-AS1, ENTPD5, ENTPD6, EP400P1, EPS15L1, ERCC2, ERCC6, ERCC6L, ERG28, ERGIC3, ERICH1, ERP29, ESCO1, ESF1, ESRRA,
ESS2, ETFDH, EXOC8, EXOG, EXOSC1, EXOSC10, EXOSC2, EXOSC5, EXT2, EZH1, FAABTP, FADD, FADS1, FAM120B, FAM133B, FAM13B, FAM219B, FAM220A, FAM222B, FAM234B, FAM32A, FANCL, FARSB, FASTKD2, FAU,
FBL, FBXL15, FBXO15, FBXO31, FBXO42, FBXO46, FBXO48, FBXO5, FBXO9, FBXW5, FCHO2, FERRY3, FGFR1OP2, FGGY, FIGNL1, FIP1L1, FITM2, FKBP1A, FKBP1A-SDCBP2, FKBP2, FKBPL, FLJ30679, FLJ37035, FLYWCH1, FLYWCH2,
FMC1, FNBP4, FOSB, FOXA3, FRMD8, FSAF1, FSD1L, FTX, FXR2, FYRD1, G3BP2, GAA, GABPB1, GABPB1-IT1, GAK, GAPVD1, GAREM1, GATAD2A, GATD1, GATD3, GBA1LP, GCHFR, GDPD1, GEMIN2, GEMIN4,
GEN1, GET1, GFOD2, GFPT1, GGPS1, GID8, GIGYF2, GINM1, GIT2, GLE1, GMCL1, GMEB2, GMNN, GNB1L, GNG5, GNPAT, GNPDA2, GNPTAB, GNPTG, GOLGA1, GOLGA2, GOLGA4, GOLGA8A, GOLGA8B, GON4L,
GOPC, GPAA1, GPATCH11, GPATCH8, GPBP1L1, GPD1L, GPR19, GPSM2, GRB2, GRK5, GRPEL2, GSS, GSTZ1, GTF2A1, GTF2F1, GTF2I, GTF3A, GTF3C1, GTPBP10, GTPBP8, GTSE1, GTSE1-DT, HACD3, HACL2, HASPIN,
HAUS3, HAUS8, HBS1L, HCFC1, HCG18, HDAC2, HDAC4, HDHD3, HDLBP, HEATR3, HEATR5B, HELQ, HEMK2, HEXIM2, HGS, HILPDA, HINFP, HINT1, HIRIP3, HLCS, HM13, HMGXB3, HMMR, HNRNPA1, HNRNPA1P10,
HNRNPC, HNRNPH1, HNRNPH3, HNRNPM, HNRNPU, HNRNPUL2, HNRNPUL2-BSCL2, HOXC4, HOXC5, HOXC6, HP1BP3, HSDL1, HSDL2, HSPA14, HSPA8, HSPA9, HSPB9, HSPBAP1, HSPD1, HSPE1, HSPE1-MOB4, ICMT, IDE, IFNAR1, IFT122,
IFT172, IFT54, IFT70A, IFT80, IL4I1, IMMT, IMPDH2, ING1, ING2, INO80C, INO80E, INPP5K, INSIG2, INTS10, INTS11, INTS13, INTS2, INTS3, INTS5, INTS7, IP6K1, IP6K2, IPMK, IPO11, IPO9,
IQCC, IRAK4, IRF2BPL, IRF3, IRGQ, ISCU, ITCH, ITFG2, IWS1, IZUMO4, JMJD4, KARS1, KAT2A, KAT7, KATNIP, KCTD13, KCTD16, KCTD9, KDM2A, KDM3A, KDM4A, KDM4C, KDM5C, KDM7A, KDM8,
KHDRBS1, KIAA0319, KIAA0586, KIF18A, KIF22, KIF2A, KIF3A, KIFAP3, KLHDC3, KLHL11, KLHL27, KLHL7, KNL1, KPNA1, KRCC1, KRI1, KRTCAP2, KXD1, LAGE3, LAMTOR4, LAPTM4A, LDHA, LENG8, LIAT1, LIG3,
LIN37, LINC00467, LINS1, LIPT2, LMBRD2, LOC100130987, LOC100131347, LOC100133091, LOC100268168, LOC100287015, LOC100289230, LOC100289561, LOC100294362, LOC100506207, LOC100507250, LOC100630923, LOC150776, LOC220729, LOC257396, LOC286190, LOC389247, LOC642852, LOC646626, LOC654342, LOC729506,
LOC93622, LONP1, LPCAT1, LPXN, LRCH3, LRPAP1, LRRC27, LRRC46, LRRC58, LSM1, LSM12, LSM14B, LSM4, LSM7, LTO1, LUC7L2, LYAR, LYPLA1, LYSMD3, MAD2L1, MAFG, MAFG-AS1, MAGED2, MAGI1, MAGIX,
MAN1B1, MAN2A2, MAP1LC3B, MAP2K2, MAP2K7, MAP3K11, MAP3K14, MAP4K1, MAPK7, MAPKAP1, MAPT, MARS2, MATCAP2, MBD1, MBD3, MBD4, MBD6, MBTD1, MCM2, MCM6, MCPH1, MCRIP1, MCRS1, MDH1B, MEA1,
MEAF6, MED11, MED18, MED20, MED26, MED4, MED9, MEGF8, MEPCE, MESP1, METTL15, METTL22, MEX3B, MFAP1, MFSD11, MFSD8, MGA, MGST3, MIB1, MIB2, MIER1, MINK1, MIR1908, MIR3153, MIR3199-1,
MIR3199-2, MIR3610, MIR3661, MIR3678, MIR3912, MIR4258, MIR4434, MIR4665, MIR4733, MIR4738, MIR4754, MIR4757, MIR4767, MIR4784, MIR4795, MIR636, MIR639, MIR659, MIS18A, MITD1, MKNK1, MKNK2, MKRN1, MLH3, MLST8,
MLX, MMADHC, MMS19, MOB3A, MOCS2, MOK, MORC3, MORF4L1, MORN1, MORN5, MPC2, MPDU1, MPHOSPH6, MRGBP, MRNIP, MRPL10, MRPL12, MRPL14, MRPL17, MRPL18, MRPL24, MRPL30, MRPL32, MRPL36, MRPL45,
MRPL45P2, MRPL49, MRPL54, MRPS12, MRPS18C, MRPS25, MRS2, MRTFB, MSH2, MSL2, MSRA, MST1P2, MTCH2, MTG2, MTHFD1, MTHFSD, MTIF3, MTNAP1, MTRES1, MTRFR, MXD3, MYB, MYBBP1A, MYCBP, MYCBP2,
MYH7B, MYNN, MYO9A, MYO9B, MYPOP, MZT2A, N4BP1, NAA16, NAA25, NAA38, NAA50, NADK, NAE1, NAGK, NAMPT, NANP, NAP1L4, NAPB, NAPG, NARF, NARS2, NAT10, NAT9, NBEAL1, NBPF1,
NCAPD3, NCOA5, NDEL1, NDFIP2, NDRG3, NDUFA11, NDUFA12, NDUFA3, NDUFA5, NDUFA6, NDUFA8, NDUFAF4, NDUFAF5, NDUFB4, NDUFS6, NDUFS8, NEIL2, NEIL3, NEK4, NELFCD, NF1, NFX1, NFYA, NGLY1, NICOL1,
NIPA2, NKRF, NKTR, NOB1, NOL7, NONO, NOP2, NPAT, NPLOC4, NPM1, NPRL2, NPRL3, NR1D1, NR2C1, NR2C2AP, NRF1, NSMCE3, NSUN2, NT5C3A, NT5DC2, NUBP1, NUDCD2, NUDT7, NUP107, NUP214,
NUP35, NUP50, NUP62, NUP85, NXF1, OARD1, OAZ2, OCEL1, OCIAD1, ODAD4, ODC1, ODR4, OGA, OPA1, ORC6, ORMDL1, OS9, OSCAR, OSER1, OSTC, OTUD3, OTUD5, OTUD6B, OTULIN, OXSM,
P3H1, P4HA1, P4HB, PAAF1, PABIR1, PACC1, PAFAH1B1, PAGR1, PAICS, PAIP2, PALB2, PAM16, PAN3, PAN3-AS1, PAPOLA, PAPSS1, PARD6A, PARD6B, PARK7, PARN, PARP3, PASK, PATL1, PBLD, PCCB,
PCGF1, PCGF6, PCIF1, PCMTD2, PCNA, PCNT, PCNX3, PDCD2L, PDCD4, PDCD6, PDCD6IP, PDCL3, PDE8A, PDHB, PDIA5, PDRG1, PDXDC1, PDXDC2P, PELI1, PEX16, PFDN1, PFKFB4, PFN1, PGAM1, PGAP1,
PGLS, PGP, PGRMC2, PHACTR4, PHAF1, PHB1, PHC3, PHF12, PHF14, PHF23, PI4K2A, PI4KA, PIAS1, PIAS4, PIGA, PIGF, PIGH, PIGP, PIGT, PIGV, PIGX, PIH1D1, PIM2, PINK1, PIP5K1A,
PITHD1, PITPNB, PKIB, PKMYT1, PLA2G4C, PLD3, PLEKHA8, PLEKHB2, PLEKHJ1, PLK4, PLOD3, PLRG1, PLS1, PMS1, PMS2P3, PNISR, PNN, PNRC1, POFUT2, POFUT4, POLA1, POLA2, POLG2, POLH, POLR1A,
POLR2A, POLR2F, POLR2H, POLR2I, POLR2J3, POLR2J4, POLR3B, POLR3H, POLRMT, POM121, POM121C, POMGNT2, POMT1, POMT2, POP1, POP4, POP7, POT1, POU2F1, PPA1, PPAT, PPCS, PPIA, PPM1D, PPME1,
PPP1CB, PPP1R12A, PPP1R12B, PPP1R27, PPP1R3E, PPP1R7, PPP2CA, PPP2R1A, PPP2R3B, PPP5C, PPP6C, PPP6R1, PPTC7, PRDM4, PRDX5, PREB, PRELID3B, PRIM1, PRIM2, PRKAR2A, PRP4K, PRPF3, PRPF39, PRPSAP1, PRRC1,
PRRC2C, PRXL2A, PSAP, PSD, PSENEN, PSMA2, PSMA3, PSMA4, PSMA6, PSMC4, PSME3, PSPC1, PSTK, PTBP1, PTCD3, PTGES3, PTGR2, PTK2, PTMA, PTPA, PTPN2, PTPN23, PTPN4, PTRHD1, PTS,
PTTG1IP, PUDP, PURG, PUS3, PUS7L, PUSL1, PWP1, RAB10, RAB14, RAB18, RAB1A, RAB1B, RAB23, RAB30, RAB33B, RAB35, RAB3GAP2, RAB4A, RAB5IF, RAB8A, RABEP1, RABGAP1, RABGGTA, RABGGTB, RABIF,
RABL6, RAD18, RAD21, RAD21-AS1, RAD23A, RAD23B, RAD50, RAD51AP1, RAD54B, RAE1, RAF1, RALBP1, RALGAPB, RALGDS, RALGPS1, RANBP3, RAPGEF6, RASSF4, RAVER1, RB1CC1, RBAK, RBAK-RBAKDN, RBBP7, RBM12, RBM12B,
RBM12B-AS1, RBM14, RBM14-RBM4, RBM17, RBM19, RBM4B, RBM7, RBMX2, RBPJ, RBX1, RCBTB2, RDH10, REEP4, RELA, RER1, RETREG2, RETREG3, RETSAT, RFX1, RFXANK, RFXAP, RGL1, RHEBL1, RHOA, RIDA,
RIOK2, RIPK2, RMND1, RNF130, RNF139, RNF145, RNF149, RNF19B, RNF216P1, RNF24, RNF38, RNF40, RNF5P1, RNF8, RNGTT, RNH1, RNU6ATAC, ROPN1L, RPA2, RPL10, RPL13A, RPL13AP5, RPL14, RPL19, RPL26L1,
RPL36, RPL37A, RPL5, RPL7, RPL7L1, RPLP1, RPP14, RPP38, RPP38-DT, RPRD2, RPS12, RPS16, RPS19BP1, RPS21, RPS29, RPS5, RPS6KA5, RPS6KB1, RPUSD4, RRP1, RRP9, RSBN1, RSF1, RSL1D1, RSL24D1,
RSPH3, RSRC1, RSRP1, RSU1, RTCA, RTCB, RTL10, RTN3, RWDD1, S100A13, SAFB, SAFB2, SAMHD1, SAMTOR, SAP18, SAP30, SARS1, SARS2, SART1, SART3, SAYSD1, SBDS, SBDSP1, SBF1, SBF2,
SCAF11, SCAMP3, SCAND1, SCAP, SCML1, SCO2, SDCBP, SDCCAG8, SDF4, SDHA, SDHAF3, SDHAF4, SDHAP1, SDHAP3, SDHB, SDHD, SDR39U1, SEC16A, SEC22C, SEC23IP, SEC24C, SEC24D, SEC61G, SEH1L, SELENOI,
SELENOT, SENP2, SEPSECS, SEPTIN2, SERINC1, SERTAD1, SERTAD3, SESN1, SETD4, SF1, SF3A2, SF3B1, SF3B2, SFI1, SFMBT2, SFXN2, SGTA, SH3YL1, SHBG, SHC1, SHMT1, SHMT2, SHPRH, SIAH1, SIKE1,
SIN3B, SINHCAF, SIRAL1, SIRT5, SIRT6, SIRT7, SIX5, SKA1, SKIC3, SKP2, SLC12A6, SLC16A1, SLC16A13, SLC25A51, SLC2A11, SLC30A5, SLC35A5, SLC35B3, SLC35D1, SLC35E3, SLC36A4, SLC38A12, SLC39A10, SLC39A6, SLC3A2,
SLC49A4, SLC60A2, SLC67A2, SLC9A3-OT1, SLIRP-OT1, SLMO2-ATP5E, SLTM, SLU7, SLX4, SMAD4, SMAD5, SMAP1, SMAP2, SMARCA4, SMARCC1, SMC4, SMC6, SMG9, SMIM11, SMIM14, SMIM7, SMYD3, SNAP23, SNAP29, SNAP47,
SND1, SNHG1, SNHG29, SNORA14B, SNORA80B, SNORD101, SNORD12B, SNORD12C, SNORD25, SNORD26, SNORD27, SNORD28, SNORD45A, SNORD45C, SNORD49A, SNORD49B, SNRK, SNRNP35, SNRNP70, SNRPB2, SNW1, SNX14, SNX4, SOS2, SPACA5,
SPAST, SPATS2, SPC24, SPDL1, SPECC1L, SPEN, SPEN-AS1, SPG11, SPG7, SPICE1, SPOP, SPPL2B, SPPL3, SPRTN, SPRY4, SPRYD7, SPTLC1, SPTY2D1, SRCAP, SRD5A1, SREBF1, SRP54, SRP68, SRPK1, SRRM1,
SRRT, SRSF1, SRSF10, SRSF2, SRSF9, SSB, SSH2, SSNA1, STAG1, STARD10, STARD7, STIM2, STK25, STK38, STRADA, STRN3, STX12, STX1A, STX4, STX7, SUCLA2, SUCO, SUFU, SUGP2, SUMF2,
SUPT3H, SUPT4H1, SWI5, SYMPK, SYNGR4, SYP, SYS1, SYS1-DBNDD2, SZRD1, TAB3, TADA2B, TAF12, TAF1B, TAF6, TAF7, TAOK2, TARS1, TASOR2, TAX1BP3, TBC1D10B, TBC1D17, TBC1D20, TBC1D24, TBC1D25, TBC1D32,
TBC1D5, TBC1D7, TBCA, TBCB, TBK1, TCAIM, TCEANC, TCF25, TCFL5, TCP1, TCTA, TDG, TDP1, TDP2, TECR, TENT4A, TENT5C, TERF2IP, TESK1, TFB1M, TFB2M, TFDP1, TFE3, TFG, TGDS,
THAP11, THAP12, THAP5, THAP7, THAP7-AS1, THAP8, THNSL1, THOP1, TIA1, TICRR, TIGD1, TIGD5, TIGD6, TIMELESS, TIMM13, TIMM21, TIMM29, TIMM8A, TIMM8B, TIMM9, TIPARP, TIPARP-AS1, TM9SF2, TMBIM6, TMCC1,
TMED3, TMED4, TMED5, TMED9, TMEM106B, TMEM106C, TMEM109, TMEM115, TMEM116, TMEM141, TMEM143, TMEM14A, TMEM14B, TMEM161B, TMEM170A, TMEM175, TMEM187, TMEM209, TMEM219, TMEM250, TMEM38A, TMEM41B, TMEM43, TMEM63A, TMEM63B,
TMEM65, TMEM69, TMEM70, TMEM72-AS1, TMEM91, TMF1, TMX1, TMX3, TMX4, TNKS2, TOB2, TOLLIP, TOMM20, TOMM34, TOMM7, TOP1, TOP6BL, TOPORS, TOR1AIP1, TP53BP1, TP53BP2, TPCN2, TPGS1, TPR, TPX2,
TRAM1, TRAPPC1, TRAPPC12, TRAPPC13, TRAPPC3, TRAPPC5, TRAPPC9, TRIM23, TRIM37, TRIM46, TRIT1, TRMO, TRMT11, TRMT112, TRMT61B, TRNAU1AP, TSACC, TSEN2, TSLIG3A, TSPAN12, TSR3, TSSC4, TTBK2, TTC28-AS1, TTC3,
TTC32, TTC9C, TTLL12, TTLL4, TTLL5, TUBA1B, TUBB4B, TUBD1, TUBG1, TUBGCP4, TXNDC9, TXNL1, TYW1, TYW1B, U2AF1, U2AF1L4, U2AF2, UBA52, UBAC2, UBAC2-AS1, UBE2D4, UBE2G1, UBE2T, UBE2V1, UBE3D,
UBE4B, UBN2, UBQLN1, UBR4, UBTD1, UCHL3, UCK1, UGGT2, UIMC1, ULK1, UNC79, UNG, UNK, UPF1, UPF2, UQCC1, UQCC2, UQCC5, UQCR10, UQCR11, UQCRB, UQCRC1, URGCP, UROS, USF1,
USO1, USP10, USP21, USP37, USP39, USP48, USP5, UTP15, UTP18, UTP20, UTP23, UVSSA, UXS1, UXT, VAPA, VAPB, VCF1, VCPIP1, VDAC3, VGF, VHL, VMAC, VPS13A, VPS13C, VPS26B,
VPS28, VPS35, VPS4B, VRK3, WAC, WARS2, WBP2, WDFY2, WDR13, WDR18, WDR19, WDR4, WDR43, WDR44, WDR45, WDR5B, WDR62, WDSUB1, WDTC1, WIPF2, WIPI2, WRN, WRNIP1, WWOX, WWP1,
XIAP, XPA, XPO5, XPO7, XRCC1, XRCC2, XRCC5, XRCC6, YARS2, YEATS4, YIF1A, YIPF2, YIPF5, YWHAG, YWHAH, YWHAH-AS1, YY1AP1, ZBED11, ZBED4, ZBED8, ZBTB14, ZBTB17, ZBTB21, ZBTB4, ZBTB41,
ZBTB43, ZBTB49, ZC2HC1C, ZC3H14, ZC3H15, ZC3H3, ZC3H8, ZCCHC7, ZCWPW1, ZDHHC12, ZDHHC16, ZFAND3, ZFAS1, ZFP1, ZFP14, ZFP69B, ZFP91, ZFP91-CNTF, ZFR, ZFYVE16, ZFYVE19, ZFYVE27, ZMAT2, ZMAT3, ZMAT5,
ZMYM1, ZMYM4, ZMYM6, ZMYND12, ZNF12, ZNF14, ZNF146, ZNF174, ZNF175, ZNF180, ZNF182, ZNF2, ZNF25, ZNF251, ZNF263, ZNF271P, ZNF281, ZNF286A, ZNF30, ZNF322, ZNF324B, ZNF33A, ZNF33B, ZNF37BP, ZNF391,
ZNF428, ZNF444, ZNF449, ZNF473, ZNF484, ZNF497, ZNF526, ZNF554, ZNF559, ZNF559-ZNF177, ZNF565, ZNF571, ZNF576, ZNF624, ZNF638, ZNF652, ZNF664-FAM101A, ZNF664, ZNF674, ZNF74, ZNF740, ZNF747, ZNF765, ZNF787, ZNF800, ZNFX1,
ZNHIT1, ZNRD2, ZSCAN29, ZSCAN30, ZSCAN32, ZWINT
